Relations of Homo sapiens PSMD11 in MSigDB transcription factor motif sets, through Pathway Commons

PSMD11 has its expression controlled by BACH1; BACH2; FOXM1; JUN; LEF1; MAFG; NFE2; NFE2L1; NKX2-1; ZNF384.